MYF6 (myogenic factor 6)
Homo sapiens, ChEA3 tissue library, urinary

Content: genes co-expressed with the factor in samples of this tissue

Co-expressed genes (300):
MYBPH TNNC2 MYL1 GFRA3 PLP1 HSPB3 PPP1R17 CHRNB3 CNTN2 MYL11 APOBEC2 PRR32 CSRP3 DCX BTBD17 STMN2 KLHL40 RTN1 NHLH1 MYBPC2 GNG3 IL17B ENO3 SPATS1 MRPS28
SYT4 PRL GAP43 ACTC1 RP3-468K18.7 P2RX3 HOXB1 SPRR2F PMEL NEUROG1 FGF6 RP11-475E11.9 RFESD IGLVIV-65 REXO1L12P AL022578.1 TRAPPC13P1 ZSWIM2 Z95114.7 DIRC1 RP11-24M17.5 U91328.2 OR52J2P RFPL4AP1 RP11-109L13.5
NMNAT1P5 CH17-39B16.2 AC004066.2 RPL12P39 RP11-49P4.7 RP11-493E3.2 AC104389.2 GXYLT1P2 RPS3AP41 NPY CCL1 C19orf48P AP000857.2 RP11-262M14.2 RP4-808O4.2 CYLC1 SAXO1 LA16C-306E5.1 BPIFA3 ABCB5 SNHG33 PAGE4 DRGX CTD-2554C21.1 RP11-342F17.2
TRAV13-2 AC009517.2 AD000671.6 PMS2P2 PMS2P7 CUL1P1 ZBED8 MAGED4 RP11-66N5.2 RP11-529A4.12 RP11-701H24.9 TMC5 RP11-76E16.2 RP4-575N6.2 CTD-2192J16.24 RP11-119H12.5 SMPX NAP1L3 HSPE1P5 FAM221B PCDHB2 RP11-1099M24.8 NEUROD4 USP12PX OPALIN
MTND2P16 RP3-407E4.3 C2CD4B TRO PPP1R26P4 TUBA1A GOLGA6B RAC1P1 RPL21 SETP5 RP5-890O15.3 RP11-481H12.1 RAMAC H2BC6 TMSB4X RP11-257K9.8 HES7 CTD-2560C21.1 AL358852.1 RP11-540D14.8 FAM86GP NECAB1 AC005559.3 SNHG32 MARK2P6
SGCG UST DCT Z83313.1 CENPCP1 ACTN3 PCDHA11 SLC17A6 C19orf67 CYB5D2 DBP SLC22A10 RP11-404O13.4 RBM14-RBM4 RP11-350D17.3 H3C6 MEGF10 TSPAN2 RXFP2 AC078899.3 OLIG3 RP11-236P24.1 DHRS7C RP11-435I10.5 RBMX
MTND4LP30 RP11-584P21.4 KNCN PCDHGB6 CYP11B2 NOP58 RPL21P120 MYMK ZNF324B PLAC1 CLDND2 LNP1 SYNPR CETN3 ZNF565 IFT57 EEF1A1P33 RYR1 ACTA1 ATP6V1G2 CACNA1S ETV2 TCF3P1 MRS2 SOX10
KLHL41 GNL3 CTD-2006C1.13 SMYD1 TTC33 C14orf119 MORN5 TMEM253 H2BC7 RPL23A HBD CTD-2515H24.1 CRABP1 SEPTIN7P9 UBAP2 FKBP1B DEFA3 AC104389.1 RP11-345J4.3 LRRC17 RPE65 FNDC5 ADAMTS8 RP11-201K10.3 BRINP1
PABPC1P12 ISL1 H2AC8 H3C11 TMEFF2 SLU7 RBX1 IGFBP2 MRPL55 CPXM1 CTD-2553L13.7 MADCAM1 NEUROD1 INHBC SMIM19 PROCA1 PCDHA2 COQ10BP2 ZNF75A EBAG9 ZBED8L NDUFS7 NDN HES5 GPR62
LAMP5 FSCB C12orf57 DCTN6 PUS3 COMMD2 EAPP MAFB RP11-210K20.6 XIRP2 H4C9 CA10 PKIB C11orf58 RP11-490H24.5 SHF PNOC CHRND LOXL3 COX7C APLP1 CHST8 C1orf105 ATP6V1G1 LMOD2
C10orf105 RTL1 FAM163B H3-3B CBLN4 NKAIN1 ELAC1 MAGEH1 SDR42E2 IGDCC3 POLR2G GDF10 EMC4 NSG2 HTATSF1P1 RPS27P22 AC004386.4 SUMO2P17 TBC1D23 CBX3P9 ATP2A1 SARNP UNC45B MAGEL2 H2BC10
RP11-628J14.1 WRAP53 SLC5A7 EIF1B TMEM60 HPGDS RP11-618N24.1 MYH4 MYH1 CTC1 PABPC5 TCEAL8 PPP2R3C ACTG1P12 TAGLN3 RP11-368N21.1 RNF7 RBP1 OLFM3 DKC1 RP11-229P13.27 EID1 PELO RNASEH1P1 ARL2BPP1
